Organism: Homo sapiens
Source: DrugCentral

Targets (5):
- SIGMAR1 (sigma receptor chaperone 1): pKi 7.71; membrane receptor
- CHRM1 (cholinergic receptor muscarinic 1): pKi 7.12; gpcr
- PRCP (prolylcarboxypeptidase): pIC50 7.49; enzyme
- CHRM2 (cholinergic receptor muscarinic 2): pKi 6.78; gpcr
- SLC22A1 (solute carrier family 22 member 1): pIC50 5.81; transporter

Compound: pentoxyverine
